Organism: Homo sapiens
Source: Harmonizome dataset HMDB Metabolites of Enzymes
Set type: metabolite
Association: protein-metabolite associations by manual literature curation
Measurement: association by literature curation

Genes (34):
APOA1 APOA4 APOA5 APOB APOC3 APOE CD36 CEL CES1 CETP CPT1A CPT1B CPT2 DGAT1 DGAT2 LIPA LIPC LIPE LIPF LIPG LPL MGLL MOGAT1 MOGAT2 MOGAT3
MTTP P4HB PLB1 PNLIP PNLIPRP1 PNLIPRP2 PNPLA3 PNPLA4 SLC27A1

Gene set: TG(24:0/20:4(5Z,8Z,11Z,14Z)/20:1(11Z))
Link: http://www.hmdb.ca/metabolites/HMDB47466
